microRNA family (representative): cel-miR-76
Species: Caenorhabditis elegans
Database: TargetScan Worm 6.2
Method: predicted from conserved seed matches in 3' UTRs; 8mer sites are usually the strongest, then 7mer-m8 and 7mer-A1

Predicted targets with a conserved site (64):
adm-2 aha-1 aho-3 alp-1 anat-1 C17E4.10 C34B4.3 cbd-1 clec-90 clh-1 clip-1 cpna-5 deg-1 dyc-1 ets-4 F07H5.13 F11G11.5 F22F7.7 F46C5.2 F59F4.3 frm-7 glb-10 glb-13 glb-25 grk-1
gsa-1 hif-1 hst-6 ile-1 inx-1 K04C2.7 kpc-1 ldb-1 lep-5 let-526 lin-11 M01H9.5 mec-12 mrck-1 nas-4 nep-21 nfki-1 pde-2 pde-4 pfn-1 pitp-1 ptp-4A2 rab-11.1 rga-8 set-4
shl-1 slo-2 sms-2 snf-1 T25E4.1 tsp-12 tsp-20 twk-18 twk-2 W05B5.1 Y32F6B.1 Y53F4B.6 ZK265.7 ztf-16
